toll-like receptor 7 signaling pathway
Homo sapiens, Gene Ontology annotations

The series of molecular signals initiated by a ligand binding to the endolysosomal toll-like receptor 7.

Identifier: GO:0034154
Synonyms: TLR7 signaling pathway; toll-like receptor 7 signalling pathway
Parent terms: is a endolysosomal toll-like receptor signaling pathway
Aspect: biological process
Evidence codes: IBA biological aspect of ancestor; IDA direct assay; IEA electronic annotation; IMP mutant phenotype; ISS sequence or structural similarity

Genes annotated directly (5):
- UNC93B1 (unc-93B1 regulator of TLR signaling): involved in, IMP PMID:19006693; IBA; IEA
- TLR7 (toll like receptor 7): involved in, IDA PMID:12032557; IMP (part of innate immune response) PMID:38697119; IBA; IEA
- PIK3AP1 (phosphoinositide-3-kinase adaptor protein 1): involved in, ISS; IEA
- HAVCR2 (hepatitis A virus cellular receptor 2): involved in, IBA; IEA
- SCIMP (SLP adaptor and CSK interacting membrane protein): involved in, ISS; IEA
